# PRKCA (protein kinase C alpha)

Organism: Homo sapiens
Source: PTMsigDB
Category: kinase substrate sites from in vitro kinase-to-phosphosite screens

Substrates and sites (60):
- AKT1 (AKT serine/threonine kinase 1): T246
- AKT2 (AKT serine/threonine kinase 2): S474; S478; T309
- ANXA2 (annexin A2): S26
- ANXA5 (annexin A5): T8
- ARHGEF16 (Rho guanine nucleotide exchange factor 16): S208
- BCLAF1 (BCL2 associated transcription factor 1): S295
- CHERP (calcium homeostasis endoplasmic reticulum protein): S904
- CLIP1 (CAP-Gly domain containing linker protein 1): S204
- DUT (deoxyuridine triphosphatase): T127
- EIF3J (eukaryotic translation initiation factor 3 subunit J): S20
- EIF4B (eukaryotic translation initiation factor 4B): S406
- EIF5B (eukaryotic translation initiation factor 5B): S222
- ELAC2 (elaC ribonuclease Z 2): S229
- EPRS1 (glutamyl-prolyl-tRNA synthetase 1): S330
- FAM162A (family with sequence similarity 162 member A): T131
- HNRNPA1 (heterogeneous nuclear ribonucleoprotein A1): S368
- HNRNPA2B1 (heterogeneous nuclear ribonucleoprotein A2/B1): S149
- HNRNPU (heterogeneous nuclear ribonucleoprotein U): S248; S780
- HSPA4L (heat shock protein family A (Hsp70) member 4 like): S586
- HSPA8 (heat shock protein family A (Hsp70) member 8): S153; T158
- HSPA9 (heat shock protein family A (Hsp70) member 9): S200
- HYPK (huntingtin interacting protein K): S65
- IFI27L1 (interferon alpha inducible protein 27 like 1): S5
- LSM14B (LSM family member 14B): S349
- MSN (moesin): S536
- NDRG3 (NDRG family member 3): T240; T243
- NHSL3 (NHS like 3): S161; T162
- NOP2 (NOP2 nucleolar protein): S40
- NRDC (nardilysin convertase): S96
- NSFL1C (NSFL1 cofactor): T73
- NUSAP1 (nucleolar and spindle associated protein 1): S347
- PALLD (palladin, cytoskeletal associated protein): S479
- PDCD4 (programmed cell death 4): S49
- PGK1 (phosphoglycerate kinase 1): S387
- POR (cytochrome p450 oxidoreductase): S63; S68
- PPIA (peptidylprolyl isomerase A): S51
- PRKCA (protein kinase C alpha): S319
- PRKCG (protein kinase C gamma): T514; T518
- PRPF40A (pre-mRNA processing factor 40A): T921
- PRRC2A (proline rich coiled-coil 2A): S457; S146
- Q58FF6: S34
- RACGAP1 (Rac GTPase activating protein 1): T251
- RANBP2 (RAN binding protein 2): S781
- RANBP3 (RAN binding protein 3): T295
- RBM8A (RNA binding motif protein 8A): S24
- RPL26 (ribosomal protein L26): S9
- RPL28 (ribosomal protein L28): S91
- RPL5 (ribosomal protein L5): T177
- RPL8 (ribosomal protein L8): S14
- RPS11 (ribosomal protein S11): S67
- RPS3 (ribosomal protein S3): S104
- RPS4X (ribosomal protein S4 X-linked): S204
- RPS8 (ribosomal protein S8): S159
- SEC22B (SEC22 homolog B, vesicle trafficking protein): S137; T140
- SERBP1 (SERPINE1 mRNA binding protein 1): S199; S202; S243
- SQSTM1 (sequestosome 1): S24; S28
- SRRM2 (serine/arginine repetitive matrix 2): S854; S846
- SRSF10 (serine and arginine rich splicing factor 10): S133
- SUPT16H (SPT16 homolog, facilitates chromatin remodeling subunit): S650
- XRCC6 (X-ray repair cross complementing 6): S6
